# Liver And Intrahepatic Bile Duct Neoplasm

Organism: Homo sapiens
Source: Harmonizome dataset DisGeNET Gene-Disease Associations
Set type: disease
Association: gene-disease associations curated from genetic association studies
Measurement: genetic association by data aggregation from genome-wide association and other genetic association studies

Genes (12):
- ALDOB (aldolase, fructose-bisphosphate B)
- APOBEC1 (apolipoprotein B mRNA editing enzyme catalytic subunit 1)
- CDKN1A (cyclin dependent kinase inhibitor 1A)
- COL1A1 (collagen type I alpha 1 chain)
- H2AX (H2A.X variant histone)
- HSPA4 (heat shock protein family A (Hsp70) member 4)
- IL10 (interleukin 10)
- KMT5C (lysine methyltransferase 5C)
- MET (MET proto-oncogene, receptor tyrosine kinase)
- MTHFR (methylenetetrahydrofolate reductase)
- NQO1 (NAD(P)H quinone dehydrogenase 1)
- TTPA (alpha tocopherol transfer protein)

Link: https://www.disgenet.org/browser/0/1/0/C1333976
